Organism: Homo sapiens
Source: Harmonizome dataset GeneRIF Biological Term Annotations
Set type: biological term
Association: gene-biological term associations from literature-supported statements describing functions of genes
Measurement: association by literature curation

Genes (19):
HLA-DQB1 HLA-A ALCAM HLA-C IRF1 HLA-DPB1 CTLA4 AIF1 GNL1 TLR3 IFNG HLA-B KIR3DS1 RELA HLA-DRB1 LILRB1 ABCF1 KIR3DL1 XPO1

Gene set: hlaa
